CORUM
Organism: Homo sapiens
Source: Enrichr
Each entry lists subunits of a protein complex or assembly.

CAK complex (Cdk-activating kinase complex) (human): CDK7, CCNH, MNAT1
CAK-ERCC2 complex (human): CDK7, ERCC2, CCNH, MNAT1
CALM1-FKBP38-BCL2 complex (human): FKBP8, BCL2, CALM1
CAND1-CUL1-RBX1 complex (human): CAND1, CUL1, RBX1
CAND1-CUL2-RBX1 complex (human): CAND1, CUL2, RBX1
CAND1-CUL3-RBX1 complex (human): CAND1, CUL3, RBX1
CAND1-CUL4A-RBX1 complex (human): CUL4A, CAND1, RBX1
CAND1-CUL4B-RBX1 complex (human): CUL4B, CAND1, RBX1
CAP(C)-CAP(E) complex (human): SMC4, SMC2
CARMA1-BCL10-MALT1 complex (human): CARD11, LOC646626, MALT1
CAS-SRC-FAK complex (human): SRC, PTK2, BCAR1
CASK-LIN7C-APBA1 complex (human): CASK, APBA1, LIN7C
CAV1-VDAC1-ESR1 complex (human): CAV1, VDAC1, ESR1
CBC complex (cap binding complex) (human): NCBP2, NCBP1
CBF-DNA complex (human): NFYB, NFYC, NFYA
CBF1-HDAC1-SMRT complex (human): NCOR2, HDAC1, RBPJ
CBP-RARA-RXRA-DNA complex, ligand stimulated (human): CREBBP, RXRA, RARA
CCNB1-CDC2 complex (human): CCNB1, CDK1
CCNB2-CDC2 complex (human): CCNB2, CDK1
CCND1-CDK4 complex (human): CCND1, CDK4
CCND1-CDK6 complex (human): CDK6, CCND1
CCND2-CDK4 complex (human): CCND2, CDK4
CCND2-CDK6 complex (human): CCND2, CDK6
CCND3-CDK4 complex (human): CCND3, CDK4
CCND3-CDK6 complex (human): CCND3, CDK6
CD147-gamma-secretase complex (APH-1a, PS-1, PEN-2, NCT variant) (human): PSENEN, APH1A, BSG, PSEN1, NCSTN
CD19-Vav-PI 3-kinase (p85 subunit) complex (human): PIK3R1, CD19, VAV1
CD20-LCK-LYN-FYN-p75/80 complex, (Raji human B cell line) (human): LYN, LCK, FYN, MS4A1
CD28-transactivation complex (human): NUCLEOLIN, CD28
CD8A-LCK complex (human): LCK, CD8A
CD98-LAT2-ITGB1 complex (human): SLC7A5, ITGB1, SLC7A8, SLC3A2
CDC2-CCNA2 complex (human): CCNA2, CDK1
CDC2-CCNA2-CDK2 complex (human): CCNA2, CDK2, CDK1
CDC2-CCNB1-CCNF complex (human): CCNB1, CCNF, CDK1
CDC2-CCNB1-PTCH1 complex (human): CCNB1, CDK1, PTCH1
CDC2-PCNA-CCNB1-GADD45A complex (human): PCNA, CCNB1, GADD45A, CDK1
CDC2-PCNA-CCNB1-GADD45B complex (human): PCNA, CCNB1, GADD45B, CDK1
CDC2-PCNA-CCNB1-GADD45G complex (human): PCNA, CCNB1, GADD45G, CDK1
CDC5L core complex (human): PRPF19, PLRG1, HSPA8, CDC5L, GCN1, BCAS2
CDC7-DBF7 complex (human): DBF4, CDC7
